Organism: Mus musculus (genes given as human orthologs)
Source: Harmonizome dataset MPO Gene-Phenotype Associations
Set type: phenotype
Association: gene-phenotype associations from phenotyping studies of knockout mice
Measurement: association by various assays depending on phenotype

Genes (23):
NFIL3, IL17RB, IL21R, STIM1, NME2, RAD50, IL13, CCRL2, CHI3L1, BHLHE41, CCR4, RSAD2, FPR2, IL4, CCR1, PRKCQ, LIG4, RNF128, IL25, SDC1, NFATC2, NFATC2IP, HRH1

Gene set: decreased interleukin-13 secretion
reduction in the production or release of a cytokine synthesized by T-cells that produces proliferation, immunoglobulin isotype switching, and immunoglobulin production by immature B-cells, and appears to play a role in regulating inflammatory and immune responses (Mammalian Phenotype Ontology, MP_0008673)
Link: http://www.informatics.jax.org/searches/Phat.cgi?id=MP:0008673
